microRNA: hsa-miR-589-5p
Species: Homo sapiens
Database: DIANA-TarBase v9

Targets supported by HITS-CLIP (947):
WIZ, ENSG00000260342, MTHFD1, SLC16A1, LRIG2, EXOC6, FANCM, FNDC3A, PSD3, PSMD5, DNAJB14, NCKAP1, AGO3, TXNL4B, SLC35A3, ARL8B, MED14, RAF1, LRPPRC, TM4SF1, JMJD4, RBM5, TMUB2, CRKL, UBN2,
AUTS2, TSNAX, SLC11A2, YWHAE, UNC13B, UFL1, PHACTR4, CDC23, CNTN3, LPAR1, NDC1, WDHD1, KHSRP, RASA3, VSIG4, A4GALT, POLE2, TIAM1, PIK3CB, GABPB2, MDN1, LRP12, ENSG00000260272, CNIH1, SERPINE2,
ARB2A, HIF1A, ZNF277, IRS1, DEK, BAG4, KIF23, PLPBP, LIN7C, SCN1A, CRTC3, MAPK14, PSMD11, CBX6, ZNF3, NOS1, HCFC2, KCNQ5, STAM, ULK2, PHC3, GINM1, NPAS2, ARL4C, LRP1B,
CADM2, CEMIP2, RNF217, EIF4G2, SAMD4B, ASTN1, DSEL, IMP3, TENM2, SDCBP, NUDCD3, MSL1, PCNX3, MINDY3, HMGB1, PPHLN1, SYNCRIP, HK1, GPSM2, RELA, DNHD1, GSTCD, ZNF451, UBR7, NRAP,
LRFN5, MED12L, NCBP1, LRRC8D, DUSP5, FAM168A, LMLN, GRIK4, RORB, RELCH, ERBB3, TRPM4, COL12A1, GRSF1, MAP3K8, MCMBP, RANBP2, ATR, XRN2, CELF4, EXOC2, GPR180, PSMD1, ZMYM2, SENP2,
DYNC1I2, CHD2, FBN1, CDS2, MYLIP, ZMYND19, SLC7A1, SRSF8, FBXO25, FANCI, TMEM245, ADGRE5, WWC3, C4B, SNX6, PRKCE, TCERG1, CLCN4, DCTN1, MYB, MLC1, ANKHD1, OGFOD1, TAF4, SH3GLB1,
ZNF100, BLOC1S2, SH3BGRL, SLC43A3, HCLS1, RAB11B, UBE2Q1, GSK3A, ASPH, STT3B, UBE2J1, TMEM101, BRAF, AHCYL2, NBEAL2, RHOA, BZW1, GLG1, ASB6, TOMM22, ENSG00000287694, ATF6B, PIEZO2, CNNM1, SLAIN2,
AGO2, COL3A1, ELK3, CAMK2A, MYO9A, ME2, CCT8, PCDH8, WDR75, SLC7A6, NOG, HAPSTR1, RPS15A, CELSR2, RAB3GAP2, SPAG9, STRN, DDX3X, CMTM6, UBE3C, IFIT1, CNOT1, TPT1, NCAM1, CDH1,
CREBRF, NIN, PICALM, YWHAG, TUBGCP5, CDK13, CLASP2, SLC4A7, AFTPH, ECM1, ZHX2, ENSG00000289720, TUG1, MN1, ARID2, SLC7A2, PHB1, GABRE, HMGB3, FZD8, ATAD1, DIAPH1, SPOP, IGF1R, TLK2,
GRK3, TENT4B, LSM11, RNF169, ITGA1, ENSG00000285708, EPS15, LAPTM4A, PWWP2B, GNL1, NOVA1, TUBD1, EPHA4, FNTB, TANC1, INPP5F, XYLT1, CDC27, ATP8A1, DDX10, RBBP5, KIF9, ZNF518B, TM9SF4, AUP1,
ABCC5, TRIM27, EEF1AKMT2, IDE, BLTP2, PNISR, POGZ, CEP57L1, TOMM34, HECW1, ETV5, ATRNL1, LRP1, TDRD3, LTN1, PSMD12, RAPGEFL1, ADIPOR1, EEA1, ZCCHC14, HECTD1, NMNAT1, DNAJC13, SLC25A46, UBR5,
CENPX, GGPS1, ARPC3, HEATR1, MME, SH3BP2, STIL, NAGLU, GCC2, RASA1, RBM27, UBXN7, UPF1, WIPF2, ELK4, PPP1R3C, SUN1, CDC42, UBQLN1, MGAT2, MAPK8, RBMXL1, LRRC57, GUK1, LONRF1,
AP2A2, ARFIP1, UPRT, ATP5PF, UIMC1, GFPT2, ERLEC1, CSMD2, RSBN1, UGDH, CUL5, SGK1, B3GNT2, FBP1, SAR1B, SYT1, FMNL2, ZCCHC8, AP3M2, SSX2IP, RXFP3, LAP3, TLCD5, SUPT6H, MICU1,
GAD1, TRIP12, TPR, WWTR1, RHBDD1, AP3S2, SERPINB9, KLF7, KLHL24, SMAD3, ERAL1, CSMD1, ELAC2, AHCYL1, KRT222, RBM6, MYO1D, EPS8, PDE12, BOD1L1, ATAD2, DCP2, PPP4R3A, CD47, CENPF,
HSPA4L, GTF2A1, CNTNAP1, ENSG00000264324, FEM1B, SETD7, DELE1, NIBAN2, TTLL7, DCAF10, C1orf198, HSPA4, ENSG00000285991, SESN3, LACTB, MITF, ZNF521, MYBL1, ZNF680, RPS6KA3, SMC4, PGBD2, PABPN1, CHTF8, FEM1C,
AKIRIN2, SNX12, MAP2, CHGB, ATP5PO, ST8SIA2, CROT, EFNA1, EML4, KCNK10, ELOVL5, PRKAA1, DHX30, PNPLA4, GHITM, GRIA2, INPP4B, CLOCK, CPD, TAB3, PRRC2C, PLXNB1, ZFYVE26, ZMAT2, PTPRK,
NEFM, ACAT1, PLCB4, GABRA3, GSTM3, RC3H1, CREG2, BUB3, OLFM3, MLEC, KANSL3, USP9X, CRYBG3, RAPGEF4, NRCAM, CDH8, EPC2, C1GALT1C1, CTNNA2, PLEKHA1, RAPGEF2, ENSG00000264187, CST3, PUS7, LRRC41,
CNOT6, TSC2, H2AC15, RRM1, NUFIP2, PRICKLE2, CHD6, BLMH, EXTL3, ADAMTS9, GPR75, ARID4A, FBXO21, PLD6, TIGD5, MOGS, RAP2C, PRKCZ, MBD6, DERPC, ZRANB1, OGDH, KANSL2, ROR1, ALDH6A1,
PPP2CB, SCAMP1, DYNC1LI2, STXBP6, ATP6V0C, RPL5, CHURC1-FNTB, RRBP1, ADAM10, LPGAT1, ZMYM3, CELF3, SCYL2, E2F3, GSN, FASTKD2, VKORC1L1, EFNA5, PEA15, GRIA3, UQCRC2, BDNF, UBP1, SRPRA, SYT11,
CSMD3, NPAT, MYH11, OSBPL11, DEGS1, SETD2, LIMCH1, EPB41L3, DMXL1, PITPNB, EPB41L4A, PGRMC1, KIF13B, ALDH5A1, SEC31B, ARPC2, ENSG00000258539, ZNF736, KBTBD11, BAZ2B, LPIN1, CNOT6L, ARPP19, TMEM209, ZFP37,
INSYN2A, TRAF7, GUF1, FCHO2, ARHGAP11A, NELFE, PURA, INTS6, TRAPPC8, CCNA2, UBR2, MAP4K5, UBA6, SMAD4, ENSG00000283761, NKTR, SLC38A2, PPP4R3B, CCT4, FOXJ3, RYR2, ITSN2, MACF1, IFFO2, CELF2,
GOLGA7, PCYOX1, GPN1, PTPN13, SLC39A10, ZMIZ1, ELAPOR1, TSN, KDM5C, SEPTIN3, ABCB1, LATS2, MTO1, AK9, RSRC1, PGM1, GTF2H1, MYOM1, IGF2BP3, SVIL, TGFB2, ARPC5, MMD, H2AC4, ZBTB18,
SNIP1, SACK1B, ALCAM, CNR1, PHF2, ATRX, ENSG00000289694, ABCA5, FAR1, MMP16, SETD1B, FARSB, ENSG00000284989, NIPSNAP3A, MAP3K3, PPWD1, MAP1B, ITCH, TMEM167B, SPTBN1, ADAM17, NTRK3, QDPR, FZD2, GGA2,
SLITRK3, SSBP3, MATR3, ERMARD, ST13, ZXDA, TNR, ABR, BHLHE40, NRP1, ROBO2, RALGPS1, PTPRN2, PRP4K, LGR4, SLC35D1, DMD, ST3GAL3, TNPO3, PUM2, ST7L, ENSG00000289701, JAM3, GPR143, RSF1,
TTPAL, POU2F1, NPM1, TGIF1, RALGPS2, MYLK, DHX40, AMFR, BRD8, SHANK2, CHD7, CDC73, BCL9, ALG13, NAP1L1, FOXP2, ADAM23, UGCG, BCL7A, KIF21A, ZMYM4, JOSD1, LSM14A, MTPN, ATF4,
TPX2, ENSG00000288637, EIF5B, ENSG00000268643, UBASH3B, EIF4G3, ENSG00000286001, RPS18, TNFRSF21, MRPS18B, RNF103, BRD2, DENND5B, TMED4, ALMS1, BDP1, ZNF410, KANK1, DYRK2, MMADHC, WNK1, MBOAT2, GATAD2B, SEC24A, OGT,
ABCD3, CTDSPL2, YBX3, MAG, SAMD12, PRRC2B, EMC7, RAB5B, SCD, MTX3, MMGT1, LRCH3, FLOT1, KLHL8, RBMS1, NBAS, MYT1L, TNPO2, SPTSSA, RBM15B, FSTL1, C2CD3, LONP2, FZD3, BSN,
MED18, KLHL29, URB2, TSPYL2, YTHDC1, RPUSD3, ENSG00000290315, STAT3, NUP205, HIPK3, HIBADH, DST, ZBTB14, KLHL15, EFTUD2, NFATC3, SLC26A2, PARP4, JAK1, KBTBD2, TRPC5, DIP2B, CACNG3, KCNA3, RBM27-POU4F3,
USP34, SPRED1, ZNF639, CDC42BPA, ENDOD1, MTMR12, TIMM17A, ATP1A2, FIG4, DALRD3, B3GALNT1, DHTKD1, TENM3, CTNNB1, SIPA1L1, ANK3, TMEM33, ZC3H15, ZIC5, CRYZ, ARHGAP12, POP1, PJA2, H4C3, ASAP1,
ACHE, PCBP2, PCDH19, PITHD1, H2BC3, TMED2, C5orf24, FOXP1, LANCL1, KCNJ2, NYAP2, ATP8B2, PIAS2, FRY, VCAN, HOMER1, NHP2, PIP4K2B, FSD1L, MAP2K1, ZHX1, ESYT2, ATXN2, ERAP1, CNTNAP4,
SOBP, COG3, CALCOCO1, ADD1, HIP1, SBDS, TRIM2, SYT3, AP5M1, EPHA5, HSD17B11, ACLY, DEPDC5, G3BP2, CHD8, DPYSL2, NBEA, CHD4, KPNA5, CD44, PTPRJ, GAPVD1, SPPL2A, INTS8, DNAJC6,
SENP5, ATP2B4, MORF4L2, ATF7-NPFF, AGFG1, FASTKD1, BAIAP3, TBC1D23, ARID1B, VPS13D, HS6ST2, ATL3, SPRYD3, HAS2, VPS36, SCP2, THRAP3, SDAD1, MTOR, PIK3R1, ID2, OSBPL8, UBE4B, TMEM164, PCNT,
KLHL3, BCAN, ACVR1, ZFTA, PCDHGB6, CLIP2, TRRAP, RIMS2, ENSG00000258653, DNLZ, INSIG1, FBXO11, ARFGAP2, CHIC2, RAB9B, RBM12, SCPEP1, ATP9A, PLRG1, EPG5, CRIM1, TAF5L, CWF19L1, BICRAL, ENSG00000249209,
LDHA, SLF2, TFAM, USP48, FYN, KIFAP3, MTMR7, SLC2A3, SLMAP, TP53BP1, BRIP1, RAB35, SERBP1, PPFIA2, RIC1, ANKFY1, ANLN, ADAM9, SYNJ2, VAPA, CHUK, SEMA4C, RCBTB1, TBL1X, TMEM131,
SLC36A4, MAGED2, ANKMY2, ZNF148, CPSF6, CNTFR, YOD1, RINL, CDON, XPO5, SLC25A26, CLPTM1, STX17, CAMSAP2, MBTD1, HSCB, PRUNE1, DLG1, WLS, IPO7, SH2B3, VPS37B, LMBRD1, DIP2C, GLUD1,
SPATS2, YLPM1, BLTP3A, LEPR, SEH1L, BIRC6, ANXA5, CCNE2, PUM1, SMCR8, PIP5K1B, ENSG00000285404, KLHL11, KLHL5, LDLR, AKAP6, FRMD5, YEATS2, ZNF207, PRKAR2A, ACIN1, API5, VWA8, FAM120A, MAGOHB,
BCL2L2-PABPN1, SYNGAP1, ZNF367, PTGS1, PSMD6, CNST, SDHA, CASP9, FBXL18, OAT, CHN1, PIK3C3, ACVR2A, E2F7, PPP1R9A, PROK2, MGA, EP300, KDM5A, NSFL1C, PDGFC, LRP11, MGLL, ENSG00000264058, WDFY3,
NEDD4L, KLF6, UBAP2, PHKG2, ARL8A, BRIX1, FRYL, C2CD2, SREK1, DMWD, PSMD13, MED24, RCAN3, ZBTB10, COPS2, FOXF2, IVNS1ABP, ERGIC2, SFT2D2, MAPK6, PRMT3, MAP3K2

Targets supported by HITS-CLIP, PAR-CLIP (211):
LRRC8B, MAP4, PSMB1, MTA2, ANGEL2, CHID1, ANKHD1-EIF4EBP3, NUP153, KDM6B, HNRNPD, ZC3H18, SLC12A4, RPL35, PPM1A, MAPRE1, TAOK1, PKN2, RPS28, ADAR, ATP11A, SLC38A1, SET, SEC24D, SSR3, NPTN,
CSRNP1, HERC1, FBXW2, DHCR7, KAT6A, NCOA2, EIF4A3, DENND4C, ENO1, RAB10, TANC2, CAPZA1, NAA50, E2F4, ZFAND5, ZFYVE1, CBLL1, PTPN11, PNP, SPRY4, PHAF1, U2SURP, MED1, CCNH, PRKDC,
TRIM28, H4C2, UHMK1, MGAT5B, KAT7, TAF2, MTMR4, PSME4, HNRNPC, STX12, ERBIN, SIN3A, MTCH1, ATF7, CCT5, SPTLC2, CLTC, NUMA1, PCNX4, PSAP, SRRM2, ECPAS, ABHD2, IGF2R, HNRNPA2B1,
DHCR24, BTBD7, TSPYL1, MAT2A, MED13, KDM3B, SLC19A2, MDH2, PRKAR1A, CRIPT, WDR47, CHST15, CBX5, VCPIP1, TRAPPC10, YTHDF2, TEAD1, PIGB, LSM14B, NFAT5, RGMB, BCOR, EIF3B, PTBP3, MARCKSL1,
PIAS1, DYNC1H1, PRC1, LAMP2, BCCIP, ADIPOR2, ANK2, FBN2, BTG2, DOLPP1, CEP350, ATP1B1, DKK1, GEMIN4, STRAP, PITX1, SND1, TAOK2, WDR33, KAT6B, LUZP1, PIK3R3, MBTPS2, RPS6KC1, ADGRL2,
LSM4, MAPK1IP1L, NOP10, ZNF107, RRP12, DDHD1, RC3H2, HYOU1, SLC25A3, KMT2D, SPEN, PALM2AKAP2, INO80D, SLC3A2, TMEM132A, ABL2, ANAPC16, RHEB, ZNF510, STIP1, TNPO1, KBTBD7, AKIRIN1, SYNE1, TRMT5,
CELF1, ATP5MC3, HNRNPH3, AFG3L2, TM7SF3, ZDHHC16, HMGA2, EIF4G1, ZC3H14, HIPK2, SELENON, FDFT1, SLC38A12, SUPT16H, CREBBP, SNTB1, TCF25, AVL9, PIM3, EEF2, RBFOX2, TRA2A, CAMTA1, MYCBP2, MORC3,
EDARADD, XRCC5, BMPR2, MAMLD1, CCT2, PTPN3, BPTF, NIPBL, RAB3GAP1, PDLIM5, RPL6, ATP1A1, KDM1A, DCAF5, DNAJA3, RPS6, CBX3, SMARCB1, PDZD8, ZFHX3, CPSF1, MKNK2, PRPF8, APBB2, ANKRD17,
ANKRD11, SMAD2, TOB1, ETF1, AP2B1, EP400, HERC2, TRAF6, SCAF11, NR3C1, RNF44

Targets supported by HITS-CLIP, qCLASH (1):
GRAMD2B

Targets supported by PAR-CLIP (745):
POLR3H, E4F1, PIBF1, ATP5IF1, ZNF335, PURB, ARID1A, TSC22D2, NINJ1, BRD4, MMP15, SMIM13, DYNLL2, FLNA, PFN1, LRRK1, ATP5F1B, TTI1, ARGLU1, CDK12, LMNA, PLEKHF2, PPP4R1, CCNL1, CAPN15,
H4C8, DAXX, LARP1, ITGB4, DGKB, FOXO1, LAPTM4B, USP8, SNX30, TPGS2, PDE4B, NR4A1, MAP4K4, CRTC2, PLAGL2, EIF2A, NTSR1, MARK2, PPM1D, TFE3, KIAA1958, FAT1, DAB2, ASB3, TRIAP1,
TMEM63B, HDAC3, NCOA7, TRA2B, BACE2, TMEM11, ARK2N, MFSD12, SLC39A9, BCL11A, SMC1A, KPNB1, RPF2, GRIP1, RSPRY1, GABARAPL2, BAZ2A, CDK2, CDK5, ATXN7L3B, ARHGEF12, SAP18, NT5DC3, HDIP1, TRIM32,
CTTNBP2NL, TPRG1L, CRK, IGSF21, SNRNP200, SSPN, PLXNB2, LMTK2, DCAF1, C6orf62, YAE1, SHISA5, CNTROB, SLC16A10, COPS7B, CANX, GNA13, SNW1, RUVBL2, DR1, SIM2, YRDC, ZBTB5, RAB14, NDRG1,
INTS11, RTRAF, TLN1, MAPKAP1, SF3B6, BCAP31, CDC42SE1, SHC3, RACK1, ZC3H4, ZNF668, TUBA1B, CCT3, SSH2, SUSD6, IGSF3, MINDY2, MLLT6, BCLAF1, TNRC6A, DAG1, ZFHX4, EHD2, ZNF318, ARL6IP1,
SRCAP, CYP4F11, RUVBL1, PHF12, SELENOI, TMEM41A, TRMT1, PARP1, GSE1, ASNS, TMUB1, SIAH1, VARS1, FUBP3, PSMD2, GAA, CAVIN1, PSMA6, TNKS, DMBX1, TAGLN2, MYRF, SLC29A1, IFI16, NOMO2,
GALNT2, IFNLR1, SRP72, RPS6KA4, CLCN7, FXYD5, YWHAZ, ZFP91, SMARCA4, INTS1, PATL1, NXPE3, ZYG11B, SLFN5, WDR18, USP24, SZT2, ELOVL1, INF2, MAFB, TASOR2, MAST4, ZNF582, KMT2A, PRKAA2,
NRF1, CC2D1A, TRIM36, UBFD1, RPS12, KCMF1, NOLC1, SLC27A4, SPIN1, SHOC2, DUSP12, TMEM222, CKB, MPP2, DEDD, CLUH, IKZF2, PPP2CA, GTSF1, MRPL42, PSENEN, NXN, PNPLA2, CD2BP2, CNNM3,
ZNF827, RAB18, FBXL15, GEMIN5, GDAP2, ARHGAP5, PTCH2, FBXL19, KCNQ2, RBBP8, EGLN2, ACBD3, ANKS1A, TUBA1C, CTNS, SHISA9, GNAI2, ABHD17C, ZNFX1, CEP85L, UBL3, CLCN3, CDT1, KLF3, HMGXB4,
KRT18, HIPK1, CLDN12, PPP1CB, MAX, ZC3H7B, MED12, TSSK6, YY1, N4BP3, NUDT21, SUPT5H, CEP170B, FGFR2, WDR45B, KPNA6, CENPN, RARG, WWP1, ATP6AP1, NFIX, TGFBR1, ARFGEF3, SH3BP4, COPA,
TADA2A, INTS10, PLEKHM2, HMGCS1, IL18R1, TCIRG1, TFRC, KRT8, LY75, SLU7, ZNF512, MCM7, QKI, NOTCH2, PCBP1, SLC61A1, PXN, RBM4, ENAH, FOXK1, EEF2K, TMEM59, PHF20L1, CTNNA1, FBXO32,
HECTD4, DNAJC16, SDE2, TWNK, OSBP2, SBF1, GOLGA3, MARCHF2, MAP1S, LYPLA2, MKI67, PPP1R11, TXNRD1, MRPL53, SNTB2, DSCC1, ZKSCAN1, HSPA9, KIF1C, INTS5, MOB1A, MAFK, EIF3E, EIF3D, B2M,
CNOT9, ANXA4, TCF20, DNAJB9, PADI2, HNRNPH2, TBC1D5, ANAPC5, DNAJA1, ZNF587, PHF23, SF1, INTS13, DCAF11, WAC, WASF2, HYCC2, GRK2, GK5, PRXL2B, ZNF275, GAPDH, NFATC4, CLK4, PLXND1,
ARL5B, QTMAN, SKP2, WDR81, SENP3, NDUFA11, SCAMP2, RAB5C, PTPN23, BCAR3, HAT1, GCN1, ATP13A2, DCTN4, GMIP, OAZ1, ZNF121, PNPLA6, POLD1, ARLN, VEZT, GPI, FKBP8, CNOT4, ERC1,
OTUB1, ZMAT3, CYTH1, SV2C, ZBTB21, MAN2B1, FBL, UBA1, WEE1, SUZ12, HUWE1, SHLD2, NELFCD, ZBTB39, HSP90AA1, PER1, CPEB3, CNTN5, SEMA6B, UBAP1, CES3, MORC4, PRDX1, SLC39A7, AGAP1,
ZNF707, PAPOLA, EIF2AK3, ABL1, ZNF689, GRIN2D, GATAD1, ACTB, STK40, TLR3, PRKACA, EXOSC10, CPT1A, TOR2A, PRPS1, ARFGEF2, GPR176, EDEM3, NSD2, PPP1R10, AKAP12, CNOT3, LCOR, SBNO1, MLF1,
PLK4, TMEM170A, TBC1D9B, MAPK1, SKIL, COMMD2, SYNPO, BRWD1, ATOSA, ORC5, RRP1, SCAF4, PABPC1L, DGCR2, OST4, PTBP1, FAM234A, SMG5, DDX19A, SETD5, FBXO28, ADGRB2, SLC25A17, LRCH1, MT-ND4,
PSIP1, SFSWAP, XPO4, RBM25, CCND2, TSKU, PDCD11, PMF1, GIGYF1, NUAK2, BAK1, ACVR1B, VANGL1, USO1, TIMP1, PANK3, SMARCD2, KDELR2, ATXN1, CHAMP1, HSBP1, PIH1D1, RIF1, ATXN7L3, ILF3,
DTX3, DHPS, DYRK1A, TACSTD2, GABPA, HS2ST1, TBC1D16, PIWIL1, TASOR, CIC, SP3, HSDL1, TFAP4, ZNF217, CUL4A, SNAPC5, CYB5B, VPS35, RETREG2, GYS1, CUX1, PLK1, SP1, HNRNPK, MYC,
RCSD1, MLLT1, DDX23, TAF7, FBLN1, RMND5A, RPS15, SLC37A4, UBXN1, ZFP36L2, ATG2A, USP36, EBNA1BP2, FHIP2A, TPD52L2, AGL, PTPA, RYK, SERP1, MUC3A, NDEL1, TYW3, PHRF1, GNAI1, PABPC1,
CNOT12, USP31, PLAG1, MTCL2, MGAT3, UBE2G1, STK25, PPP2R1A, SEMA4F, AAMP, P4HB, PPM1F, NFKBID, VGLL4, KPNA4, VTI1B, RAI1, HINT3, SHMT2, ENSG00000286268, COL18A1, HTATSF1, HSPA5, KMT2C, ENSG00000262660,
DCAF12, RPL3, TRIM4, BAHCC1, BOP1, NCAPD2, CMIP, CDC25B, SSR1, CHD3, SDC4, YTHDF1, USP22, KIF18B, POLR2A, PLCB3, NFE2L2, H2AZ2, LRIF1, DIRAS1, RCBTB2, NME6, HNRNPH1, METTL17, C8orf33,
NCOA1, TSPAN14, ZNF862, ZDHHC5, AKAP13, TRIB1, EFHD2, CTSA, MCFD2, STOX2, FAM168B, ITGAV, AHDC1, CUL3, RNPS1, LRP8, BASP1, TUBA1A, LMNB1, HOXB8, GPBP1L1, MYH14, ZFYVE27, YTHDF3, COIL,
BSDC1, EEIG2, MIEF1, CLSPN, IL17RD, DSP, ZNF711, EIF5A, PDP1, SCARB2, TSEN54, MRPL19, ZNF319, HIC2, CALR, ANXA6, PELP1, RREB1, REST, IGSF9B, PHB2, PBX1, LIMD1, UBAP2L, KLHDC3,
PREPL, CSNK1G1, G3BP1, NDUFC2, HSP90AB1, KCTD20, PLEC, MED13L, PPP3CC, MXI1, CLSTN1, ATP13A3, ZBTB2, HACD3, HSPA13, PLCXD1, MSMO1, HIF1AN, SUGP2, CUL1, PPARD, AKAP11, SLC44A2, BTN2A1, NDUFS5,
SYMPK, CARM1, SLC20A1, DPP9, AKNA, ORC1, CLTA, UMPS, NARS1, LMX1B, C1QL4, PFAS, COL6A1, SAMD4A, KCTD17, PTPN4, AFF1, SRRT, ESCO1, SEPHS2, TXLNA, LCK, PHC2, DUSP16, EEF1G,
NMT1, MEGF8, BMP2, CYFIP1, SACK1H, C1orf21, GTPBP2, CCNT2, EIF1B, SH3RF1, FOXK2, AMZ2, HSPBP1, TRAM1, ZNF740, PRRC2A, TMED9, FOXA1, CSDE1, ATP6V1B2, CEBPG, PLXNA1, LY6G5C, CAPZB, LAD1,
SEMA7A, GPHN, CDKN1A, DTL, NUP210, EFR3A, HDAC5, BBX, ZNF678, TMEM203, TET3, POGK, CDCP1, MYH9, DENND4B, EIF4A1, ENSG00000250644, SEC61A1, PPM1G, ALDH3B1, SPIRE1, MOB4, POLR1B, RER1, REPIN1,
ETV3, SPINDOC, PCTP, STARD7, PRDM2, CDC5L, GPCPD1, MYO9B, NACC1, SMDT1, BET1L, ZNF695, GANAB, LAMA5, FAN1, BAHD1, C9orf40, METTL21A, GNB1, TMEM219, DNMT1, NRDC, MCM2, FAF2, LHX5,
MYO1B, ARHGEF2, PLPP1, PIK3C2B, MIB1, PCYT1A, RHBDF2, TLK1, RLF, ABCF2, SRPK1, FCGBP, RHOT2, RPL10A, DDX42, TUFM, DDX24, HIRA, SKI, DCPS

Targets supported by qCLASH (2):
- DOT1L (DOT1 like histone lysine methyltransferase)
- SLC17A5 (solute carrier family 17 member 5)
